Gene set: amyloid precursor protein catabolic process
Species: Homo sapiens
Database: Harmonizome dataset GO Biological Process Annotations 2023
Description: The chemical reactions and pathways resulting in the breakdown of amyloid precursor protein (APP), the precursor of beta-amyloid, a glycoprotein associated with Alzheimer's disease. (Gene Ontology, GO_0042987)
Link: http://amigo.geneontology.org/amigo/term/GO_0042987
Set type: biological process
Association: gene-biological process associations from curated gene annotations
Measurement: association by literature curation

Genes (14):
ABCA7 ABCG1 ADAM10 ADAM17 ADAM19 APH1A APH1B BACE1 CLN3 DYRK1A NCSTN PSEN1 PSEN2 PSENEN
